TMA46
Saccharomyces cerevisiae, YeastEnrichr library PPI Hubs BioGRID 2018

Set type: interaction partners of the named gene

Genes (259):
ACC1, ACO1, ADE3, ADE5, ADE6, ALD5, ARB1, ARD1, ASC1, BEM2, BFR1, BMH1, BMS1, BOI2, BRE1, BRE5, CAF40, CCR4, CCT4, CCT8, CDC33, CDC39, CDC48, CHS5, CIN8,
CIT1, CMD1, CMS1, CRP1, CUE3, DBP10, DBP2, DCP2, DED81, DEF1, DHH1, DOT6, DPB2, EBS1, ECM32, EGD1, EGD2, ENO1, ENO2, FAP1, FAS1, FAS2, FBA1, FUN12, GCD11,
GCN1, GIS2, GND1, GPM1, GSC2, HEF3, HEK2, HMG1, HMG2, HRB1, HSC82, HSP150, HSP82, HXK2, HYP2, ILS1, ILV5, IMD2, IMD3, IMD4, KAR2, KOG1, KRE33, LSM12, MAE1,
MAP1, MAP2, MBF1, MDH3, MDJ1, MDM20, MIS1, MOT2, MRD1, MSC3, MSS116, MTR4, MYO2, MYO4, NAB6, NAM7, NAT1, NEW1, NIP1, NOT3, NOT5, NPL3, NUG1, NUP116, OST1,
PAB1, PAM1, PAT1, PBP1, PBP4, PDC1, PDR5, PEP3, PET9, PFK1, PFK2, PGI1, PHB1, PHB2, PHO8, POL5, POR1, PPN1, PRT1, PSP2, PTA1, PUF2, PUF3, RBG1, RFC3,
RLI1, RNQ1, RPA135, RPG1, RPL10, RPL11A, RPL12A, RPL14A, RPL15A, RPL16A, RPL16B, RPL17A, RPL17B, RPL18A, RPL1A, RPL20A, RPL21A, RPL22A, RPL23A, RPL24A, RPL25, RPL26A, RPL27A, RPL28, RPL2A,
RPL30, RPL31A, RPL31B, RPL33B, RPL35A, RPL36B, RPL38, RPL43A, RPL4A, RPL4B, RPL5, RPL6A, RPL6B, RPL9A, RPO21, RPP0, RPP1B, RPP2A, RPP2B, RPS0A, RPS0B, RPS12, RPS14A, RPS14B, RPS15,
RPS16A, RPS18A, RPS19A, RPS1A, RPS2, RPS21A, RPS21B, RPS22A, RPS24A, RPS28B, RPS30A, RPS4A, RPS7A, RPS7B, RPS8A, RPS9B, RRB1, RRP3, SAC1, SBP1, SCP160, SEA4, SEC13, SEC16, SGV1,
SHE3, SHM1, SHM2, SIS1, SKI2, SKI3, SLH1, SMY2, SRO9, SSA1, SSA2, SSA4, SSC1, SSD1, SSE1, SSZ1, STI1, STM1, STO1, STT4, SUI3, SUP35, SUP45, SVL3, SYH1,
SYP1, TCB1, TCB2, TCB3, TEF4, TIF1, TIF35, TIF4631, TIF4632, TMA108, TMA46, TOR1, TPI1, TRS120, UBP3, URA2, UTP20, VAM6, VBA4, VMA1, VMA2, VPH1, VTC3, VTC4, VTS1,
XRN1, YDJ1, YEF3, YGR054W, YLL032C, YLR419W, YME2, YNR021W, ZUO1
